# ACAT2

Organism: Homo sapiens
Source: miEAA, NPInter precursor

microRNAs (4):
hsa-mir-107, hsa-mir-32, hsa-mir-30c-1, hsa-mir-137
